Organism: Homo sapiens
Source: Harmonizome dataset NURSA Protein Complexes
Set type: protein complex
Association: protein-protein complex associations by identification of protein in complex recovered using IP-MS
Measurement: protein complex by immuno-precipitation followed by mass spectrometry

Genes (172):
PNO1, RPL4, CNOT11, DOT1L, IQGAP1, EPRS1, SMARCB1, CDC5L, DHX9, DLAT, FIGNL1, ZMYND8, ATP2B3, HMGA1, TUBB6, EXOSC9, CLASP1, RACGAP1, HSPA8, XRCC6, RPL11, SF3B1, GAPDH, TOP2A, TUBB2A,
EFTUD2, NUMA1, TUBB4B, SMC1A, RCN1, HNRNPK, HNRNPM, FIP1L1, FIRRM, DDB1, PYGL, FABP5, RPS4X, SF3B2, JRK, HNRNPC, EEF1A2, DCD, EEF1G, CNOT1, INTS3, EXOSC6, SMARCA4, PRPF40B, RFC3,
CSE1L, RPS3, RPL7, ACTL6A, ACTG2, NUCLEOLIN, ARHGEF2, FHL3, RPL15, GTF2I, CCNK, SEPTIN2, BAG2, PCBP1, GATAD2A, U2AF1, RPLP0, HSPA5, RBMXL1, POLR1G, IARS1, CLTCL1, HSPD1, MLLT10, HSD17B4,
RBM28, SMARCD2, HSPA6, ALYREF, TRIM28, DSP, B3GLCT, H1-1, ACTBL2, PRDX1, ACTG1, HLA-G, TCOF1, RBM25, FLNA, RBM14, RIF1, INTS4, ACTB, MATR3, JUP, ZNF592, PCBP2, RFC5, MCCC1,
NPM1, KHDRBS1, HSPA9, CCAR2, EEF1D, MARS1, U2AF2, LARS1, MYBBP1A, TARDBP, DDX24, TRIP13, HDAC1, DDX52, SMARCC2, SMARCE1, TUBA1B, ILF2, HSPA1L, TDRD6, S100A9, ZNF687, YBX1, VIM, ELAVL1,
SLTM, H1-3, HSPB1, HNRNPA1, ILF3, ACTC1, MYH9, HCFC2, DDX5, TAF15, HNRNPR, PARP1, SF3B3, LMNA, HSP90AB1, PPP2R3B, SEPTIN9, SFPQ, HSP90AA1, DDX3X, TOP2B, TUBB, NOLC1, RPL19, AIMP1,
DDX17, RFC4, PLOD1, PYGM, SPTAN1, NDRG1, PLOD3, TUBA3E, HSPA1B, SF3A1, EXOSC10, HNRNPU, HSP90B1, RPL6, RPS27A, DYNC1H1, MAGED2, RPL3, CLTC, RARS1, TPR, RPL18

Gene list: BL2500 (DOT1L)
